t cell mediated immunity
Homo sapiens, Harmonizome dataset GO Biological Process Annotations

Any process involved in the carrying out of an immune response by a T cell. (Gene Ontology, GO_0002456)

Link: http://amigo.geneontology.org/amigo/term/GO:0002456
Set type: biological process
Association: gene-biological process associations from curated gene annotations
Measurement: association by literature curation

Genes (22):
GATA3 BTN3A3 BTN3A2 DLG1 CD8A RAET1E JAG1 CTSC MICB MICA CTSH GNL1 FOXP3 LYST CRTAM CD46 CD55 CADM1 EMP2 IL4 MYO1G SLC11A1
